JURKAT E-6.1 cell
Homo sapiens, Enrichr library Tissue Protein Expression from ProteomicsDB

Set type: proteins with high abundance in a cell line or tissue by mass spectrometry
Resource: https://www.proteomicsdb.org/

Genes (301):
ABCC9, PARK7, KLF1, INSYN1, ZNF430, DPYSL2, PGLYRP4, PRRT2, CCDC57, ZNF525, SLC35D3, MAP1LC3C, OR5H2, TMEM158, DCK, ZNF337, KLHL13, RCC2, CLEC10A, PPP4C, ZNG1A, JPH3, LRRC34, CREB3, VWDE,
TMSB4Y, GFI1B, DUT, KRT32, SPMIP2, ZNF585A, MAT2B, HOXB9, PM20D2, TYMS, DDX1, TMEM51-AS2, SFTA3, PHGDH, ST13, ELMOD1, LMAN1, GAB4, SLC5A7, EXOSC4, UCP3, RAN, SV2B, TMED7, PDE4C,
EBLN2, HDHD3, CHST13, TMEM117, OR56A5, KRT9, C8orf17, FOXB2, CRKL, ACSF3, ADA, NIPAL2, SNRPD2, EMX1, TRIB2, SPMAP2, PDCD2L, ZNF560, CTAG2, SF3B1, VAT1, FOXE1, OR2B2, FAM163A, GPR75,
GNB1L, ECHS1, KRT1, CSK, SLC22A20P, PRR23E, TRIM25, TMEM98, TMEM215, FBXW10B, IFTAP, GARIN5A, WDR31, DDB1, HNRNPK, DNASE2B, ACLY, GLRA1, ACTL7B, GRINA, CNTNAP3, GALR3, ACAT1, CD300LD-AS1, ZFPM2,
FAM78A, IL27, ABCG5, FAM182A, ZNF311, TK1, ARGFX, BTC, FUT9, SDR42E2, GAPDH, PYCR3, NPPB, ZNF573, ATE1, CTPS1, APIP, CST11, KRT10, SMAD7, HOXC9, CCT2, GGN, HES6, GABRA5,
C1orf220, ZDHHC19, SPSB4, SPINK9, ACACA, SSX1, ZFAT, RRM2, FAR1, PPDPFL, CIB2, OR5F1, FOXP2, CLDN23, CLBA1, TRERF1, FGF23, CCT3, OPRD1, CSTF1, S1PR5, FASN, TUBA3C, SPANXN4, RARS1,
ANHX, RBPJ, CUL5, ANKRD55, CYB561D1, HNRNPF, ZNF620, PMPCB, RFC5, CDC14B, DOCK2, NLGN2, TUBA4B, PCDHGA2, TNFRSF11A, LBX1, DNAJC10, ACAA1, ORC2, ZNF26, MIS18A, ZMYM2, IKBKE-AS1, OR8K3, OR4K15,
KIF5B, ABCA5, TBX10, MAPK1, RTRAF, NFE2, RPN2, PRDX3, HINT1, SMARCB1, ANKRD13C-DT, TNMD, SLC35F1, MAFIP, OR6T1, SFPQ, PRKDC, H3-5, VPS35, SEPTIN9, DNPEP, KCNMB4, CARM1, PTTG3P, LCE3D,
UBE2U, IMPDH2, IL12RB1, HSPA8, DDX17, ABHD1, GPR65, ARMC8, CNBD1, ANXA2P2, HDAC1, TRIM16L, RASL11A, PPP2R1A, RNF103, HTR1D, RPN1, SPATA9, MAT2A, CLDN9, MPG, KCNH6, HDAC10, CELF6, ZMAT1,
SAP30, CXorf65, C1QTNF12, ISOC2, BUB3, HSFX1, DNTTIP1, TAAR2, DISP3, WDFY4, KDM1A, RXRG, NR1I2, CCT8, MIF, TRIM45, ADSS2, PFDN1, HSPA9, DNAJB3P, HDAC2, PFKP, TMBIM4, RNF125, UBE2QL1,
TBXA2R, DCAF17, SSX2, ANKRD63, ZNF875, SEC23A, PPP1R27, FBXO48, IL31, LYPLA2, CHRNE, VSTM4, ZNF366, SDHA, BDKRB1, CLEC7A, OR52R1, CISD2, EN2, ANKRD18B, RIT2, ADAMTS9, CCR1, CRLF2, HTR6,
NMNAT2, TLE6, GSTP1, ELP1, PRRG1, C19orf81, CMKLR2, C5orf52, SYCE1L, QTRT2, ISOC1, CSAG2, ZNF681, CHUK, LINC00527, TMPRSS7, GATA1, MMD, PRPS2, MMS19, BARX1, ZNF790, MKX, TRBC1, GABRG3,
NOX3
